Cell type: Unswitched memory B cell(UnSw MB), Peripheral blood
Species: Homo sapiens
Database: CellMarker 2.0
Cell Ontology: CL:0000970
Papers: CD4 + CD25 + LAG3 + T Cells With a Feature of Th17 Cells Associated With Systemic Lupus Erythematosus Disease Activity. Frontiers in immunology 2019 (PMID 31354747) | Differential DNA Damage Response of Peripheral Blood Lymphocyte Populations. Frontiers in immunology 2021 (PMID 34594342)
Tissue: Peripheral blood
Condition: normal

Marker genes (5):
- CD19 (CD19 molecule): experiment (PMID 31354747, 34594342)
- CD27 (CD27 molecule): experiment (PMID 31354747, 34594342)
- CD40LG (CD40 ligand): experiment (PMID 34594342)
- IgD: experiment (PMID 31354747)
- MS4A1 (membrane spanning 4-domains A1): reported as CD20; experiment (PMID 34594342)
